GO term: positive regulation of heart rate by epinephrine
Species: Rattus norvegicus
Database: Gene Ontology annotations
Description: The process in which the secretion of epinephrine into the bloodstream or released from nerve endings increases the rate of heart muscle contraction.
Identifier: GO:0003065
Synonyms: adrenaline cardiac chronotropy; adrenaline regulation of the rate of heart muscle contraction; epinephrine cardiac chronotropy
Parent terms: is a regulation of heart rate by chemical signal; is a positive regulation of heart rate; part of positive regulation of heart rate by epinephrine-norepinephrine
Aspect: biological process
Evidence codes: ISO sequence orthology

Genes annotated directly (1):
- Tpm1 (tropomyosin 1): involved in, ISO
